# oxidative phosphorylation uncoupler activity

Organism: Danio rerio
Source: Gene Ontology annotations
Aspect: molecular function
Evidence codes: IBA biological aspect of ancestor

Enables the transfer of protons from mitochondrial intermembrane space into mitochondrial matrix, dissipating the proton gradient across the mitochondrial inner membrane established by the electron transport chain during the oxidative phosphorylation (proton leak). Proton leak uncouples the processes of electron transport/proton generation and ATP synthesis.

Genes annotated directly (1):
- ucp2 (uncoupling protein 2): enables, IBA

Identifier: GO:0017077
Parent terms: is a transmembrane transporter activity
